GO term: negative regulation of collateral sprouting in absence of injury
Species: Rattus norvegicus
Database: Gene Ontology annotations
Description: Any process that stops, prevents, or reduces the frequency, rate or extent of collateral sprouting in the absence of injury.
Identifier: GO:0048698
Synonyms: down regulation of collateral sprouting in the absence of injury; down-regulation of collateral sprouting in the absence of injury; downregulation of collateral sprouting in the absence of injury
Parent terms: is a negative regulation of collateral sprouting; is a regulation of collateral sprouting in absence of injury
Regulates: negatively regulates collateral sprouting in absence of injury
Aspect: biological process
Evidence codes: ISO sequence orthology

Genes annotated directly (1):
- Spart (spartin): acts upstream of or within, ISO
